acute-phase response
Danio rerio, Gene Ontology annotations

An acute inflammatory response that involves non-antibody proteins whose concentrations in the plasma increase in response to infection or injury of homeothermic animals.

Identifier: GO:0006953
Parent terms: is a acute inflammatory response
Aspect: biological process
Evidence codes: IBA biological aspect of ancestor; IEA electronic annotation

Genes annotated directly (2):
- ahsga (alpha 2-HS glycoprotein a): involved in, IBA
- saa (serum amyloid A): involved in, IEA
